Organism: Rattus norvegicus
Source: Rat Genome Database Pathway Ontology annotations
Evidence codes: IEA electronic annotation

Genes annotated directly: IEA from KEGG (29):
- Braf (B-Raf proto-oncogene, serine/threonine kinase)
- Ccdc6 (coiled-coil domain containing 6)
- Ccnd1 (cyclin D1)
- Cdh1 (cadherin 1)
- Ctnnb1 (catenin beta 1)
- Hras (HRas proto-oncogene, GTPase)
- Kras (KRAS proto-oncogene, GTPase)
- Lef1 (lymphoid enhancer binding factor 1)
- Map2k1 (mitogen activated protein kinase kinase 1)
- Map2k2 (mitogen activated protein kinase kinase 2)
- Mapk1 (mitogen activated protein kinase 1)
- Mapk3 (mitogen activated protein kinase 3)
- Myc (MYC proto-oncogene, bHLH transcription factor)
- Ncoa4 (nuclear receptor coactivator 4)
- Nras (NRAS proto-oncogene, GTPase)
- Ntrk1 (neurotrophic receptor tyrosine kinase 1)
- Pax8 (paired box 8)
- Pparg (peroxisome proliferator-activated receptor gamma)
- Ret (ret proto-oncogene)
- Rxra (retinoid X receptor alpha)
- Rxrb (retinoid X receptor beta)
- Rxrg (retinoid X receptor gamma)
- Tcf3 (transcription factor 3)
- Tcf7 (transcription factor 7)
- Tcf7l2 (transcription factor 7 like 2)
- Tfg (trafficking from ER to golgi regulator)
- Tp53 (tumor protein p53)
- Tpm3 (tropomyosin 3)
- Tpr (translocated promoter region, nuclear basket protein)

Pathway: thyroid cancer pathway
Thyroid cancer refers to one of several types of malignant tumors of the thyroid gland of which papillary thyroid cancer is the most frequent, accounting for almost 80% of all cases. The other types include follicular, medullary and anaplastic.
Identifier: PW:0000698
Synonyms: malignant neoplasm of thyroid gland pathway; malignant tumor of thyroid gland pathway
Parent terms: is a head and neck cancer pathway; is a endocrine gland cancer pathway
